Relations of Homo sapiens GPR15 in curated interaction databases, through Pathway Commons

GPR15 interacts with APP (BioGRID) [PMID 21244100]; YWHAB (BIND/BioGRID) [PMID 16155591, 23772394].